PANK3
Homo sapiens, miEAA, NPInter precursor

microRNAs (3):
hsa-mir-320a, hsa-mir-222, hsa-mir-150
